# ZNF711 (ZFX family zinc finger ZNF711)

Organism: Homo sapiens
Source: ChEA3 tissue library, prostate
Content: genes co-expressed with the factor in samples of this tissue

Co-expressed genes (300):
NDRG4, WFDC6, TBX22, RTL9, SUSD3, TKTL1, GPRC5B, ACE2, GATA4, PHF24, EPPIN-WFDC6, HSF5, SSTR3, RNF17, TRPC5OS, BOD1L2, PLS3, MAGEB1, DEFB119, DEFB123, FATE1, PRM2, PRM1, TMEM229A, DDX4,
NR5A1, HSD17B3, OOSP2, CST9L, H2BC1, H2AC1, DPEP1, TKTL2, NXF3, SYCN, EXOC2, SERTAD2, PRND, SERPINA5, AKAP4, GPR37, CHST3, DHH, RP5-862P8.2, DCAF8L2, CAND2, DCAF12L1, ZNRF4, CAMK2D, SMCP,
SNX33P1, DPEP3, VEZF1, PRPS2, IRGC, APOA1, CLEC12B, CLU, PAK6, TXNRD1, VWDE, MMD2, TDRD7, UTP20, HDGFL1, FAM236A, SPAG9, FBXO21, LRP8, TCEAL6, MYO7A, ACTRT2, MSH2, ZC3H12C, GPAT3,
MET, PLAAT5, SPATA8, DMRT1, BMAL2, LAPTM4B, ALKBH8, HTATIP2, DCAF4L2, KIAA1210, PEG10, ANP32E, CORO1C, ARL4A, CETN1, PPTC7, DCAF12L2, ZNF281, RBM11, MYOF, OTUD4, MOB1A, ACTL7B, RNGTT, MBIP,
SMARCA5, L3MBTL4, EPB41L3, NUP107, MAP3K7, ITGB1, MAP4K4, VSIG1, H3-4, TMT1B, NR2C1, ACTL9, H2BC2P, REEP1, PLS1, HCN4, RALGPS2, TIAM1, SCYL2, SART3, ASB9, TNP1, RBBP8, VCL, RP11-415I12.2,
NEDD1, LLNLF-136C3.1, CDCP1, SPRED1, SUPT20HL2, SGCE, METTL4, DPY19L1, SENP1, GCLC, KLHL15, EPS8, TEAD1, TRMT6, LMBR1, KBTBD2, PLEKHF2, PGK2, FAM3C, MAN2A1, SCRN1, ACSL4, PATL1, PTBP3, ZBTB2,
CEBPZ, FBXO47, VRK2, ACTR2, PANX1, SOX3, NOAZFP, INHA, PIK3CA, H4C6, RADX, TNNI3, PROS1, PTPN11, SEMA7A, NUP153, LPGAT1, ANKRD63, UGCG, MTRR, C1GALT1, UTP25, KLF10, CHRAC1, CLINT1,
QKI, CRIM1, CDV3, USP9X, TAF4B, SCAF4, NCEH1, DDX47, MTCL1, RNMT, NOC3L, FGD6, CCDC68, CLTC, GTF3C3, NHS, AP3M1, FBXO34, H1-6, CARMIL1, CAPN2, PARD3, U2SURP, CAMSAP2, PCDHAC2,
RBM27, FRMD6, TPR, HOXC10, ILDR2, CLIP2, PLXNC1, C16orf82, MYO1B, WAPL, MAP4K5, CYRIB, BTG3, DCUN1D4, CHMP2B, RMP64, KIAA1549L, ISYNA1, PCDHA2, WSCD1, TFPI2, PRSS12, NAP1L3, LPAR1, PCDHAC1,
GATA5, C12orf75, BRAP, CUTC, CABYR, STK17A, FAM169A, ASAP1, CTNNAL1, PLCXD2, CCDC42, C18orf63, CLDN11, SNTB1, PDCD6IP, LMO7, KTN1, NAB1, KLHL4, SNX6, FUT8, BMI1, VIRMA, SLC38A2, UGDH,
TSPAN3, MYRF, MED13, SLC5A3, PRKCI, AGFG1, RAD18, RHEB, WWC2, GABRB2, ANKRD13A, CHODL, PPP4R3A, VDAC2, MMP17, TRMT11, CCDC82, ZDHHC2, SLC6A6, KITLG, PUM3, RHOA, ARSJ, PRDM4, TAF2,
CSNK2A2, LCA5, SLC36A4, HSPA2, MBNL3, NFKB1, MED14, RIMS4, VEZT, SMARCA1, MCUB, WDR75, UBASH3B, TUBA3C, CPNE8, OSMR, PPP4R1, KPNA4, TNFRSF21, AXL, RPRD1A, LAMA1, FBXO30, CD55, PWP1
